# JRKL (JRK like)

Organism: Homo sapiens
Source: ChEA3 tissue library, all tissues
Content: genes co-expressed with the factor in samples of this tissue

Co-expressed genes (300):
CCDC54, TXNDC2, SRRM5, HMGB4, SPATA31F1, GARIN3, KIF2B, PRM1, RP11-360D2.1, RP11-1379J22.7, SPATA31D1, RP11-798K23.3, GARIN6, RNF148, RP11-104H15.12, OR7E156P, OR2H1, C20orf141, CABS1, C20orf173, TMEM31, RNF151, CAPZA3, GARIN5B, RP11-404K5.2,
DRICH1, CFAP144P1, TBC1D28, FAM187B, GTSF1L, PRM3, RP11-566K19.5, DUSP21, SPANXN5, SPATA31C2, TNP1, RP11-578F21.4, RNF133, TRIM42, C10orf120, PRR30, AC130709.1, RP11-526D8.7, SPATA31F2P, TMCO5B, SPATA31D5P, RP11-613H2.1, RP11-384K6.6, TBATA, SPATA3,
RP11-727F15.14, SPATA31A1, TEX44, SPZ1, GOLGA6L22, ACTL7B, RP11-457D20.2, FSCB, RP11-244K5.6, TSKS, H1-7, GTF2IP20, RP11-266L9.3, SOFU1, SPATA31E1, LRRC37A6P, GOLGA6L7, CTC-441N14.4, SPACA4, C3orf22, GOLGA6D, TTLL8, CTB-134H23.2, PRM2, SLC6A10P,
GOLGA6L10, RP11-100G15.12, SPATA31A3, GARIN1B, PRSS37, SPATA31C1, CCDC185, TSSK6, GOLGA6B, ODF1, TBC1D3F, LELP1, PPP1R2C, DNAJB8, OR7E104P, TMEM191C, TMCO2, LRTM3, BPIFA3, TMEM191A, RP11-98J23.1, C21orf140, SPPL2C, CCDC188, PRNT,
SMCP, RP11-114H24.2, CTA-246H3.8, TCP11, TPD52L3, ELOA2, HLA-F, TPPP2, DNAJB7, GOLGA6L3P, U51561.1, CALR3, H1-9P, HOMER2P1, GOLGA6L5P, RNASEH1P2, GOLGA6L2, NSUN4, OR7E101P, RP11-486O13.5, GOLGA6L6, GOLGA2P6, MROH5, PCSK4, UBL4B,
ADAM6, SEPTIN4, PGK2, NPIPB6, HSFY1P1, HOMER2P2, FAM153A, FAM209A, GTF2IP12, ACSBG2, UBE2U, RP11-1023L17.2, AKAP4, GOLGA6C, IQCF4P, ZDHHC19, SPMAP1, RP11-15B24.3, PHF7, ACTRT2, RP11-848G14.5, GOLGA8F, OR11K1P, C10orf62, UBQLN3,
TMPRSS4, OXCT2, SPEM1, RP11-974F13.5, SPEM2, CRISP2, RP4-816N1.8, CIMAP1D, SOX30, RP13-254B10.1, FNDC8, SPATA31A5, BOD1L2, C16orf78, NPIPB7, RTP5, TBC1D3B, TMEM191B, ERICH2, SPANXN1, LRRC37A3, LMNTD2, ACTL7A, NEFHP1, LRRC74A,
RP11-566K19.9, CBY2, FAM209B, RP11-823P9.3, RP11-24M17.5, TEX55, C22orf31, SUMO1P1, TBC1D3G, TEKT5, RP11-483E23.2, TBC1D26, UBQLNL, FAM186A, MS4A14, NPIPB4, TSSK2, SMKR1, GOLGA8K, ACKR5, TRIM17, AXDND1, TSSK3, GOLGA6L17P, RGS22,
TBC1D3P1, RP11-249L12.1, FBXO39, SPATA31D3, TBC1D29P, GOLGA8O, RP11-402G3.5, GARIN2, RP11-527L4.9, RP11-147L13.7, AC000095.12, GARIN1A, CCDC196, EVX2, KRT33A, EVX1, CTAGE1, TBC1D3P2, RAD21L1, EQTN, EIF4BP8, C2orf78, ST6GALNAC2, RP11-91K8.4, NT5DC4,
STPG3, SPATA12, GOLGA6A, ASPDH, AKAP3, OR5E1P, SPATA31A6, MARCHF10, HSFY2, ZNF513, SPATC1, COX8C, GIGYF2, PRSS54, TEX38, ETNK2, TEX56P, LINC01347, IRGC, SIRPD, MS4A6E, TRMT5, P4HA2, GOLGA2P9, ZMYND15,
FAM153B, GOLGA8T, VN1R2, SPATA32, ANKRD53, ALLC, C22orf46P, C10orf90, HSPA1L, FAM238B, GARIN4, CEP152, VCY, VCY1B, CPAP, SPMAP2, DNAJC4, ANKRD30BP3, RP11-632K20.6, TSPAN16, CYLC2, CCDC63, CCDC187, CH507-42P11.2, FAM90A1,
C11orf42, RIMBP3, OLFM5P, AKNAD1, RGPD3, DBIL5P, CLPB, AC005077.14, DCAF1, RP11-403F21.4, LRRC37A12P, AP2A1, HSFY1, CCDC116, ATXN3L, RP11-504G3.4, CDK11A, AF131216.1, ODF2, TP53TG5, TTLL6, OXCT2P1, RP11-726G1.1, LRRC52, AKAP1
